# BIOCARTA_S1P_PATHWAY

Organism: Homo sapiens
Source: MSigDB 2026.2.Hs, BioCarta pathways

SREBP control of lipid synthesis

Members (8):
LDLR SCAP MBTPS1 SREBF1 HMGCS1 MBTPS2 LIMA1 SREBF2
